negative regulation of anaphase-promoting complex-dependent catabolic process
Saccharomyces cerevisiae S288C, Gene Ontology annotations

Any process that stops, prevents or reduces the frequency, rate or extent of anaphase-promoting complex-dependent catabolic process.

Identifier: GO:1905785
Parent terms: is a negative regulation of proteasomal ubiquitin-dependent protein catabolic process; is a regulation of anaphase-promoting complex-dependent catabolic process
Regulates: negatively regulates anaphase-promoting complex-dependent catabolic process
Aspect: biological process
Evidence codes: IGI genetic interaction

Genes annotated directly (1):
- MND2 (Mnd2p): involved in, IGI with CDC27 (happens during meiotic prophase I) PMID:15797380; IGI with CDC16 (happens during meiotic prophase I) PMID:15797380; IGI with AMA1 (happens during meiotic prophase I) PMID:15797380; IGI with APC2 (happens during meiotic prophase I) PMID:15797380
